# TG(22:2(13Z,16Z)/22:4(7Z,10Z,13Z,16Z)/o-18:0)

Organism: Homo sapiens
Source: Harmonizome dataset HMDB Metabolites of Enzymes
Set type: metabolite
Association: protein-metabolite associations by manual literature curation
Measurement: association by literature curation

Genes (34):
DGAT2, MOGAT3, MTTP, SLC27A1, MOGAT2, DGAT1, PLB1, APOB, CES1, LIPC, APOE, P4HB, CETP, APOA5, CPT1B, LIPG, CPT1A, APOA1, APOC3, PNLIPRP1, PNPLA4, CEL, LIPE, LIPA, MOGAT1,
LPL, PNLIP, PNLIPRP2, CD36, LIPF, APOA4, CPT2, MGLL, PNPLA3

Link: http://www.hmdb.ca/metabolites/HMDB54560
